Disease: nemaline myopathy 5A
Species: Caenorhabditis elegans
Database: Alliance of Genome Resources disease annotations
Description: A nemaline myopathy that has material basis in autosomal recessive inheritance of a homozygous mutation in the TNNT1 gene on chromosome 19q13, with infantile onset.
Identifier: DOID:0110936
Synonyms: Amish nemaline myopathy; ANM; NEM5; nemaline myopathy 5, Amish type; nemaline myopathy, Amish type; nemaline myopathy, caused by mutation in the troponin t1 gene
Parent terms: is a autosomal recessive disease; is a nemaline myopathy 5
Evidence codes: IEA electronic annotation

Associated genes (4):
- mup-2 (Troponin T): implicated via orthology, IEA based on TNNT1 (Hsa)
- tnt-2 (Troponin T): implicated via orthology, IEA based on TNNT1 (Hsa), Tnnt1 (Mmu)
- tnt-3 (TropoNin T;Troponin T): implicated via orthology, IEA based on TNNT1 (Hsa), Tnnt1 (Mmu)
- tnt-4 (Troponin T, skeletal muscle): implicated via orthology, IEA based on TNNT1 (Hsa)
